cyclin-dependent protein serine/threonine kinase activity
Macaca mulatta, Gene Ontology annotations

Cyclin-dependent catalysis of the reactions: ATP + protein serine = ADP + protein serine phosphate, and ATP + protein threonine = ADP + protein threonine phosphate.

Identifier: GO:0004693
Synonyms: CDK activity; CDK, catalytic subunit activity; cyclin-dependent protein kinase, intrinsic catalyst activity
Parent terms: is a protein serine/threonine kinase activity; is a cyclin-dependent protein kinase activity
Aspect: molecular function
Evidence codes: IBA biological aspect of ancestor; IEA electronic annotation

Genes annotated directly (1):
- CDK5 (cyclin dependent kinase 5): enables, IBA

Genes annotated directly: enables, IEA; IBA (8):
- CDK4 (cyclin dependent kinase 4)
- CDK16 (cyclin dependent kinase 16)
- CDK14 (cyclin dependent kinase 14)
- CDK9 (cyclin dependent kinase 9)
- CDK19 (cyclin dependent kinase 19)
- CDK6 (cyclin dependent kinase 6)
- CDK18 (cyclin dependent kinase 18)
- CDK17 (cyclin dependent kinase 17)

Genes annotated directly: enables, IEA (15):
CCND3, CDKL2, CDK10, CDK2, CDKL3, CDK12, CDK20, CDK11, CDKL1, CDKL5, CDK13, DGKA, VRK3, CCNK, MOK

Genes annotated directly: enables, IBA; IEA (5):
CDK1, CDK15, CDK3, CDK7, CDK8
